# Oliguria MP:0003620

Organism: Mus musculus
Source: Enrichr library MGI Mammalian Phenotype Level 4 2024
Set type: genes associated with a phenotype
Resource: http://www.informatics.jax.org/

Genes (22):
- CYP4A11
- Agtr1a (angiotensin II receptor, type 1a)
- Slc26a7 (solute carrier family 26, member 7)
- Cyp11b1 (cytochrome P450, family 11, subfamily b, polypeptide 1)
- Braf (B-Raf proto-oncogene, serine/threonine kinase)
- Cybb (cytochrome b-245, beta polypeptide)
- Scnn1g (sodium channel, nonvoltage-gated 1 gamma)
- Ptprc (protein tyrosine phosphatase receptor type C)
- Phex (phosphate regulating endopeptidase homolog, X-linked)
- Tgfb1 (transforming growth factor, beta 1)
- Ncoa3 (nuclear receptor coactivator 3)
- Actg2 (actin, gamma 2, smooth muscle, enteric)
- Mmp17 (matrix metallopeptidase 17)
- Gpr4 (G protein-coupled receptor 4)
- Vav2 (vav guanine nucleotide exchange factor 2)
- Thra (thyroid hormone receptor alpha)
- Wnk1 (WNK lysine deficient protein kinase 1)
- Pou3f3 (POU domain, class 3, transcription factor 3)
- Adm (adrenomedullin)
- Mmut (methylmalonyl-Coenzyme A mutase)
- Ptger1 (prostaglandin E receptor 1 (subtype EP1))
- Cisd2 (CDGSH iron sulfur domain 2)
